# phosphate ion transport (GO:0006817)

Organism: Danio rerio
Source: FishEnrichr library GO Biological Process 2018
Set type: genes annotated to a Gene Ontology biological process

Genes (12):
slc25a3a, slc25a14, si:ch1073-100f3, slc20a1a, slc20a1b, slc34a1b, slc25a3b, slc25a10b, slc34a2a, slc34a1a, slc34a2b, slc20a2
